# ceh-39 (Homeobox protein ceh-39)

Organism: Caenorhabditis elegans
Source: TransmiR v3, ChIP-seq

Level 1: binding at a predicted promoter (18):
- cel-mir-356a
- cel-mir-1824
- cel-mir-800
- cel-mir-1830
- cel-mir-239a
- cel-mir-243
- cel-mir-52
- cel-mir-793
- cel-mir-51
- cel-mir-82
- cel-mir-1832a
- cel-mir-75
- cel-mir-60
- cel-mir-354
- cel-mir-249
- cel-mir-5549
- cel-mir-392
- cel-mir-799

Level 2: binding at a promoter supported by high-throughput data (6):
- cel-mir-229
- cel-mir-64
- cel-mir-65
- cel-mir-66
- cel-mir-73
- cel-mir-74
